Gene set: abnormal aorta elastic fiber morphology
Species: Mus musculus (genes given as human orthologs)
Database: Harmonizome dataset MPO Gene-Phenotype Associations
Description: any structural anomaly of the slender connective tissue fiber in aortic tissue characterized by great elasticity (Mammalian Phenotype Ontology, MP_0003211)
Link: http://www.informatics.jax.org/searches/Phat.cgi?id=MP:0003211
Set type: phenotype
Association: gene-phenotype associations from phenotyping studies of knockout mice
Measurement: association by various assays depending on phenotype

Genes (13):
- SLC2A10 (solute carrier family 2 member 10)
- EFEMP2 (EGF-like fibulin extracellular matrix protein 2)
- FBLN5 (fibulin 5)
- MGP (matrix Gla protein)
- CSF2 (colony stimulating factor 2)
- TGFBR2 (transforming growth factor beta receptor 2)
- ATP7A (ATPase copper transporting alpha)
- DES (desmin)
- FBN1 (fibrillin 1)
- TGFBR1 (transforming growth factor beta receptor 1)
- ELN (elastin)
- IDUA (alpha-L-iduronidase)
- LOX (lysyl oxidase)
